# single-organism intracellular transport

Organism: Homo sapiens
Source: Harmonizome dataset GO Biological Process Annotations 2015
Set type: biological process

An intracellular transport which involves only one organism. (Gene Ontology, GO_1902582)

Genes (987):
RGPD8, SEC11C, PEX5, ARRB1, PEX16, TRIP11, SEC24C, XPO7, RPS15A, NOL3, SCYL1, ADRA1A, TXNIP, NDE1, PPP3CA, CHMP6, WFS1, COPB2, SLC8A1, SSNA1, DAG1, SSX2IP, NMD3, GPRASP1, TUBA1B,
IFT20, KIF3A, TUBB, CERT1, CDX2, EPG5, DNLZ, RPS23, PRKD1, XPOT, COG7, RAB14, VPS37A, JAK3, POLA2, PAN3, RPS10, RPL8, XPO6, JPH3, BLOC1S6, PRKG2, CYTH3, ANKRD50, HIKESHI,
RILP, MCUB, UBE2O, RPLP0, TAPBP, KIFBP, CILK1, HTR2B, RAB5B, CNIH4, STAR, LONP2, KLC3, NFKBIA, MILR1, PTTG1IP, SRP54, KRT18, NKD2, SNX1, TRAM1, OR1D2, RPL29, HOMER3, PSEN1,
SLC25A10, ABCG1, BICDL1, DRD1, ADRB2, IFT43, SNX3, TINAGL1, RHOD, RYR2, CHMP1B, YWHAE, LAT, ATP5PD, AP3S2, LAT2, ARFGAP1, USE1, M6PR, NUP214, STX4, LMNA, SPAG9, NUP155, HAP1,
SLC25A20, ATG3, SCARB2, KPNA3, KIF16B, PRKCI, KIFAP3, HOOK3, SMDT1, ATG4B, RAB11FIP3, RINT1, CHGA, FHIP1B, EHD4, SRP72, FGF2, SIX2, LMF1, COPZ1, SCAMP1, DENND3, KIT, PEX10, EVI5,
RERE, FIS1, AP5B1, BLZF1, DUSP16, ITPR3, MICALL2, RPL11, TRAPPC1, STAT3, RAB11A, VPS4B, JPH2, AP5S1, RPL22, ABRA, KATNB1, RTP3, MCU, TBC1D20, TGFB1, PKD1, RAB43, PICK1, SNAPIN,
RNF126, SLC25A14, RPS20, CCDC93, PUM1, SELENOS, WASHC5, SLC25A33, IFT74, CCL3, SNX27, COPE, BCAP29, AP1S1, COPG1, AGAP3, AKAP12, RPS24, HPS4, RIC1, BHLHA15, MGRN1, MAP2K1, LMAN2, KIF5A,
PIK3R1, TTC21B, PEX2, VPS51, EEA1, TSG101, NEFM, SEC13, PEX26, LRPPRC, CLIP1, RANGRF, RPL5, TOMM20L, TIMM21, BICD2, ATP5F1A, TGFB3, SEC23A, IFT57, YWHAG, RPL26, HHEX, SNX8, GCKR,
WASHC1, KIF4A, OPTN, SLC8B1, PIK3C3, POFUT3, SYK, RPL3, SEC23B, CHMP2A, DERL1, TOMM34, TAOK2, RAB5C, NME7, DENND2A, VPS35, BCL6, SRPRB, COG3, PCSK9, SNX6, VAMP5, IPO13, RPLP2,
SLC25A30, PLA2G3, CD63, KIF3C, RGPD1, AP1G1, STAM2, RPL15, NXT1, GOLGA7, VPS37D, RPL27, BLOC1S1, BICD1, TIMM23, RAB6C, KPNA5, EHD2, NCBP2, RANBP17, RPL3L, SLC25A12, ICMT, RANBP2, ATL3,
SORL1, RAB26, RPL19, AKAP6, CCL19, VPS41, SH3GL2, VPS54, VAMP7, LTBP2, ATP5MC1, CACNG1, RPS13, BET1, TIMM9, ATG14, JPH4, RGPD4, PEX5L, TIMM17A, IFT54, ITGB1, SEC22A, VAMP4, COPG2,
VPS13D, ANK1, PLCG2, GRPEL1, VPS13C, RAB38, KIF13A, RPS7, RPL13, TNF, ARFGEF2, GBF1, LCA5, PCM1, RPGR, IPO5, RPL36A, ATP5F1C, RPS19, VPS53, PMPCB, RPL28, CCR5, MYO18A, STOML2,
WHAMM, OGA, HTT, TSC2, BBS12, SPCS2, COPA, KIF5B, TST, ANKRD27, IFT27, RTN2, RPS9, MICU1, MAP1S, TOB1, JAK2, MAP1B, RAB6B, COG6, MACF1, S100A13, RASGRP1, TRAPPC10, RPL32,
TOMM40, MRPL18, COG5, CLN3, GABARAP, RPS16, PARD3, WDR19, IFT140, RPS27A, MYO6, COG2, IFT52, IFT70A, YWHAQ, RPS15, ING1, CD24, OPRD1, NOL6, SAMM50, AP3B2, SEC24A, SEC24D, USO1,
SLC25A15, SNX4, SOD1, KIF1A, VPS26B, CHMP5, ARF1, SMURF1, TIMM8B, ATP5MF, POLR2D, KPNA1, IPO11, RHOT1, TIMM17B, CPLX2, RGP1, RAN, SLC8A3, TMCO6, TP53, MYO5A, RPL18, RPL27A, LMAN2L,
ZC3H3, SYNGR1, SNAP23, RAB27A, STAM, RPN2, SRP9, TUBA1C, ARHGAP21, NAPA, EHD1, RPL6, RAB34, VPS35L, TIMM8A, WASHC2C, UBB, FGF9, RAB10, THOC2, RPL39, PEX7, STX8, RPL13A, ATP5MG,
TBC1D10A, AKT1, IFT70B, GAS6, CLTA, TNPO3, DOP1B, MT-ATP8, MAPK1, UCHL1, VCP, RPS8, RAB29, STX16, PEX6, MTX2, MGARP, GPD1, RPL21, RAB12, PRICKLE1, AP1S3, KLC1, CORO1A, RGPD2,
GOSR1, ANK2, AP1B1, NAGPA, MPPE1, ERO1A, BMAL1, CDC37, LAMP1, YKT6, CHMP4B, MYO10, RAB11B, SAR1B, TIMM22, RAB17, BCAP31, SCFD1, CACNA1C, RPL12, IPO7, ATP2B4, PIK3CD, IBTK, GOLGA1,
TRAK2, RPS3, VIPAS39, EXOC5, RAB8B, RPS21, SLC25A37, RPS4Y1, VTI1B, MAPK9, CUL3, ATP5PO, CDC42, DERL2, SPRN, AP3M1, AP3S1, RAB3IP, HSPA9, CPT1A, TCF7L2, HIF1A, STYX, TOMM70, RPS11,
ARL3, PIKFYVE, RFTN1, CCR7, BECN1, SNF8, INPP5K, TXNDC5, SGSM3, GSK3B, ANXA2, MT-ATP6, ATOX1, ATG4D, ATP9B, PHIP, RYR1, PEX1, LLGL1, PHAX, FBXO7, DCLK1, WDFY4, TMED10, RPL4,
AP3B1, F2R, SSR3, TEX261, KIF1B, CHMP1A, NOC2L, FLVCR1, AHCYL1, MFN2, SLC25A24, DMAC2L, CREB3L2, POLDIP3, ATP7B, KPNA6, EMP2, SCAMP3, ADORA1, FKBP1A, ATP2A2, TOMM5, RPL37, STX10, SSR1,
NCKIPSD, ERGIC1, MYO1C, SPTBN1, NBEAL2, TIMM13, CHMP4A, P2RX7, ARL4C, HSPA4, NDUFA13, SURF4, RAB1A, CHMP7, DCTN1, SEC61G, RBSN, DDIT3, ZFYVE16, RP2, ATP5F1B, RBM22, AP5M1, MAPT, SEC11A,
EGR2, CCS, XCR1, BLOC1S4, CSE1L, ACACB, WDFY3, ITPR1, VPS16, RPL9, ATP5PF, HGS, TRAPPC2L, STX17, NPC1, LCK, CCHCR1, ARCN1, ALMS1, GFER, RPS6, DPY30, RPL23, GCC1, ATP5MC3,
FLNA, HTR2C, HES1, IPO9, XPO5, UCP1, YWHAB, SEC63, ZC3H11A, PHETA2, CCDC22, AKAP5, USP6NL, APP, GLE1, SEC24B, RAB5A, SNX5, ATG4A, GOLGA3, RAB9B, SDAD1, HOOK1, EGF, KPNA7,
RPLP1, CHP1, FYB1, XPO1, VPS29, RPN1, MPC1, SORT1, PAFAH1B1, FYRD1, RPL30, TOMM20, TRPM1, VPS25, YWHAZ, TOMM22, SYNGR2, PAM16, ATP9A, RPS2, PRKAA2, RPL23A, RPS12, OS9, ZFAND2B,
TIMM44, RHOBTB3, NPTX1, RPL26L1, EXOC2, SEC61B, ENTR1, SLC25A13, WAS, CNTNAP1, GOSR2, HGSNAT, RPL37A, VTI1A, CCL21, KLC2, ABCA1, RAB32, PTPRC, ACACA, MTERF4, FKBP1B, DNAJC19, GIPC1, SRP14,
SNX9, BCL3, SLC25A32, TPCN2, STEAP2, PLEKHA8, ARFRP1, MRGPRX2, TIMM50, SRP68, CLTC, SPAST, CFL1, SSR2, APBA1, TIMM10B, RPS5, PEX19, SEC22C, ARL6IP1, CPT1B, PML, RPAIN, BECN2, SSR4,
PIP5K1A, AMN, GOLGA4, TAP1, RPL41, VTA1, SIX3, RPL24, RPSA, RPL38, SRP19, MYO1D, UBC, WDR35, KLHL20, SEC31A, SEC61A1, NDEL1, GCC2, RPS18, CHCHD4, ARSB, UGT8, PRKAB2, RPS27,
RPS4X, AP3D1, SNX16, NAPG, COMMD1, PDIA3, BET1L, SNX17, AKT2, VAMP2, SPCS3, LMTK2, IFT81, MICALL1, GDAP1, SLN, RAB13, KIF5C, NUTF2, CPT2, RPL10A, NRBP1, PIK3CG, VPS36, DDOST,
ATP5PB, EIF6, LYST, TBC1D5, TGFB2, PDE2A, PEX12, ABCD1, DTNBP1, RPL14, DNM2, SRPRA, AKR1C3, VPS26A, DNAJC6, ATP5F1D, EPS15, KIF3B, VPS4A, DENND5A, MT3, BBS2, CALR, MYO1B, SQSTM1,
NXF1, NBAS, TAP2, SEC22B, PMPCA, CHMP4C, STX6, PKD2, IFT56, AP1M1, PRKAG2, JPH1, BLOC1S5, ALS2, SNX33, SNX2, OPA1, NCF1, PACS1, UXT, VAPB, BLOC1S2, CACNB1, AKTIP, PEX3,
TRAK1, PRKCZ, SNX18, ZW10, SPG7, TUBA1A, REEP2, ANKFY1, CHERP, FTH1, HOOK2, ATP1B1, AP4M1, TMEM165, RAB35, RAB7A, ATG4C, VPS28, MTM1, RPL10, ATP5MC2, ATP2C1, RASSF9, LMAN1, MTX1,
RPL35, CHMP2B, RPS3A, VPS13A, CBLB, ATP5ME, SLC18A2, NUS1, SLC30A6, PIK3R4, CEP131, XCL1, TPR, SGSM2, TBC1D14, TRPV5, FYCO1, GOLPH3, SEC62, RAB31, JUN, FTL, RPL34, STX5, TOMM6,
HSP90AA1, SLC11A1, RPL36, AP1S2, RPS29, TRAPPC4, KPNA2, AGT, GOLGA5, GRPEL2, CHM, SCYL2, RGPD3, DYNC1I1, COG1, RPL7A, BBS1, MCM3AP, DYNC2H1, ERC1, VPS37C, TOMM7, TRDN, NXF3, PTCH1,
STARD3, IFNG, MICU2, SYS1, TRIM27, UCP2, RPS25, BSG, CLINT1, AP3M2, MYADM, RPL7, NUP93, NSF, VPS37B, PPP1R10, RPS17, UBA52, KIF1C, STX18, RAB7B, DRD2, MLPH, MON2, NLGN1,
VAPA, SNUPN, NBEA, RPL18A, PICALM, RPS14, SPTBN5, RAB9A, RPL31, WASHC4, TMED2, KPNA4, GABARAPL2, SH3D19, RPS28, RHOT2, SPIRE1, STXBP4, RAB41, MYL12A, PRKCE, TMEM115, NEFL, RABGEF1, TRAPPC2,
ARL6, RAB1B, TESC, ATP5F1E, TRAPPC8, UCP3, RPL35A, STRADB, NUP54, MTX3, PHETA1, MCOLN1, SPCS1, NPC2, NSMAF, KPNB1, TBC1D10B, TNPO1, STRADA, SLC25A6, LRBA, VAMP8, KLHL12, OSBPL5, AIP,
AP5Z1, RHOB, BID, WASHC2A, PEX14, ARL1, MPC2, EIF5A, KIF14, TMED9, AP2A1, WRN, MPC1L, CEP57, GOPC, MFF, PACS2, AP1M2, VAMP3, PALM, IFT46, NOP58, NUP42, EHD3, ANK3,
PREB, UVRAG, TIMM10, HMGXB4, RTP4, ZDHHC3, NEDD4, TSC1, TBC1D17, HTR2A, ZFAND6, TSPO, SCAMP2, TRPS1, KIF13B, ATL2, TRNT1, TOM1, ERBIN, RAB6A, HDAC6, COPB1, TBC1D10C, PNPT1, CHIC2,
MCUR1, C2CD5, HSPA8, COG4, SDCBP, ZFYVE9, RAB2A, IFT122, PABPN1, BLOC1S3, RAB33B, RER1

Link: http://amigo.geneontology.org/amigo/term/GO:1902582
